# vascular endothelial growth factor receptor 2 binding

Organism: Gallus gallus
Source: Gene Ontology annotations
Aspect: molecular function
Evidence codes: IEA electronic annotation

Binding to a vascular endothelial growth factor receptor 2.

Genes annotated directly: enables, IEA (5):
- GREM1 (gremlin 1, DAN family BMP antagonist)
- ITGB3 (integrin subunit beta 3)
- DAB2IP (DAB2 interacting protein)
- CDH5 (cadherin 5)
- CCDC88A (coiled-coil domain containing 88A)

Identifier: GO:0043184
Synonyms: Flk-1 binding; kinase domain region binding; VEGF receptor 2 binding; VEGFR 2 binding
Parent terms: is a vascular endothelial growth factor receptor binding
